Disease: fibular hypoplasia and complex brachydactyly
Species: Homo sapiens
Database: Rat Genome Database disease ontology annotations
Description: An acromesomelic dysplasia that is characterized by severe reduction or absence of the fibula and complex brachydactyly.
Identifier: DOID:0050790
Synonyms: acromesomelic dysplasia 2B; AMD2B; Du Pan syndrome
Parent terms: is a brachydactyly; is a autosomal recessive disease; is a acromesomelic dysplasia
Evidence codes: EXP inferred from experiment; IAGP association of genotype and phenotype; ISS sequence or structural similarity

Genes annotated directly (4):
- ANK2 (ankyrin 2): IAGP from ClinVar
- ANKRD36 (ankyrin repeat domain 36): IAGP from ClinVar
- BMPR1B (bone morphogenetic protein receptor type 1B): IAGP from ClinVar
- GDF5 (growth differentiation factor 5): EXP from CTD; IAGP from OMIM; IAGP PMID:12121354; 2 more
